# vesicle transport along microtubule

Organism: Rattus norvegicus
Source: Gene Ontology annotations
Aspect: biological process
Evidence codes: IBA biological aspect of ancestor; IDA direct assay; IEA electronic annotation; IMP mutant phenotype; ISO sequence orthology

The directed movement of a vesicle along a microtubule, mediated by motor proteins. This process begins with the attachment of a vesicle to a microtubule, and ends when the vesicle reaches its final destination.

Genes annotated directly (16):
- Kif13b (kinesin family member 13B): involved in, IEA
- Vamp7 (vesicle-associated membrane protein 7): involved in, IDA PMID:22705394; IBA
- Prkcz (protein kinase C, zeta): involved in, IMP PMID:16734659
- Rab1a (RAB1A, member RAS oncogene family): involved in, IMP PMID:21303926; ISO
- Kif5b (kinesin family member 5B): acts upstream of or within, ISO | involved in, IDA PMID:14985359; IBA; ISO
- Ndel1 (nudE neurodevelopment protein 1-like 1): acts upstream of or within, ISO | involved in, IBA
- Kif13a (kinesin family member 13A): involved in, IEA
- Kifc1 (kinesin family member C1): acts upstream of or within, ISO
- Map2k1 (mitogen activated protein kinase kinase 1): involved in, IDA PMID:15753041
- Hap1 (huntingtin-associated protein 1): acts upstream of or within, ISO | involved in, IBA
- Dync1i1 (dynein cytoplasmic 1 intermediate chain 1): involved in, IDA PMID:14985359; ISO
- Rasgrp1 (RAS guanyl releasing protein 1): acts upstream of or within, ISO
- Nde1 (nudE neurodevelopment protein 1): acts upstream of or within, ISO | involved in, IBA
- Pafah1b1 (platelet-activating factor acetylhydrolase 1b, regulatory subunit 1): acts upstream of or within, ISO
- Htt (huntingtin): acts upstream of or within, ISO | involved in, IBA; ISO
- Cln3 (CLN3 lysosomal/endosomal transmembrane protein, battenin): involved in, ISO

Genes annotated directly: involved in, IBA (5):
- Bicdl2 (BICD family like cargo adaptor 2)
- Kif28 (kinesin family member 28)
- Kif5a (kinesin family member 5A)
- Kifc2 (kinesin family member C2)
- Trak2 (trafficking kinesin protein 2)

Further genes annotated to more specific terms (23):
- Ap3s1 (adaptor related protein complex 3 subunit sigma 1)
- Kif1a (kinesin family member 1A)
- Bloc1s6 (biogenesis of lysosomal organelles complex 1 subunit 6)
- Ap3m2 (adaptor related protein complex 3 subunit mu 2)
- Bloc1s5 (biogenesis of lysosomal organelles complex 1 subunit 5)
- Ap3s2 (adaptor related protein complex 3 subunit sigma 2)
- Trim46 (tripartite motif-containing 46)
- Madd (MAP-kinase activating death domain)
- Fyco1 (FYVE and coiled-coil domain autophagy adaptor 1)
- Bloc1s3 (biogenesis of lysosomal organelles complex-1, subunit 3)
- ENSRNOG00000062839
- Snapin (SNAP-associated protein)
- Bloc1s2 (biogenesis of lysosomal organelles complex-1, subunit 2)
- Bloc1s1 (biogenesis of lysosomal organelles complex-1, subunit 1)
- Ap3m1 (adaptor related protein complex 3 subunit mu 1)
- Ap3d1 (adaptor related protein complex 3 subunit delta 1)
- Kif1c (kinesin family member 1C)
- Kif1b (kinesin family member 1B)
- Ap3b1 (adaptor related protein complex 3 subunit beta 1)
- Ap3b2 (adaptor related protein complex 3 subunit beta 2)
- Bloc1s4 (biogenesis of lysosomal organelles complex 1 subunit 4)
- Sybu (syntabulin)
- Dtnbp1 (dystrobrevin binding protein 1)

Identifier: GO:0047496
Synonyms: microtubule-based vesicle localization
Parent terms: is a organelle transport along microtubule; is a vesicle cytoskeletal trafficking
Child terms with annotated genes: minus-end-directed vesicle transport along microtubule (1); plus-end-directed vesicle transport along microtubule (3); synaptic vesicle transport along microtubule (20); anterograde neuronal dense core vesicle transport (4); retrograde neuronal dense core vesicle transport (5)
